# Endothelial cell, Blood vessel, Undefined

Organism: Homo sapiens
Source: CellMarker 2.0
Tissue: Blood vessel
Condition: Undefined

Marker genes (1):
- VE-cad: experiment (PMID 32358530)

Cell Ontology: CL:0000115
Papers: Using apelin-based synthetic Notch receptors to detect angiogenesis and treat solid tumors. Nature communications 2020 (PMID 32358530)
